Compound: BROMODIPHENHYDRAMINE
Species: Homo sapiens
Database: Probes & Drugs

Targets (12):
- ADRA2A (adrenoceptor alpha 2A): biochemical pActivity 5.08
- CHRM1 (cholinergic receptor muscarinic 1): cellular pActivity 5.83
- CHRM2 (cholinergic receptor muscarinic 2): biochemical pActivity 5.85
- DRD1 (dopamine receptor D1): biochemical pActivity 5.53
- DRD3 (dopamine receptor D3): biochemical pActivity 5.57
- HRH1 (histamine receptor H1): antagonist; biochemical pActivity 7.89; drug target
- HTR1A (5-hydroxytryptamine receptor 1A): biochemical pActivity 4.65
- OPRM1 (opioid receptor mu 1): biochemical pActivity 4.75
- SLC6A2 (solute carrier family 6 member 2): biochemical pActivity 5.38
- SLC6A3 (solute carrier family 6 member 3): biochemical pActivity 6.12
- SLC6A4 (solute carrier family 6 member 4): biochemical pActivity 6.68
- TBXA2R (thromboxane A2 receptor): cellular pActivity 4.83
